Organism: Homo sapiens
Source: miEAA, GO Annotations indirect mature

microRNAs (84):
hsa-miR-1197, hsa-miR-122-5p, hsa-miR-124-3p, hsa-miR-1277-5p, hsa-miR-1296-3p, hsa-miR-143-5p, hsa-miR-149-3p, hsa-miR-1827, hsa-miR-1910-3p, hsa-miR-194-3p, hsa-miR-198, hsa-miR-2110, hsa-miR-214-5p, hsa-miR-215-3p, hsa-miR-2355-5p, hsa-miR-2467-3p, hsa-miR-3135b, hsa-miR-3153, hsa-miR-3197, hsa-miR-335-5p, hsa-miR-3612, hsa-miR-3652, hsa-miR-3657, hsa-miR-3679-3p, hsa-miR-4270,
hsa-miR-4271, hsa-miR-4422, hsa-miR-4430, hsa-miR-4441, hsa-miR-4481, hsa-miR-4505, hsa-miR-4510, hsa-miR-4635, hsa-miR-4649-3p, hsa-miR-4669, hsa-miR-4687-3p, hsa-miR-4723-5p, hsa-miR-4725-3p, hsa-miR-4728-5p, hsa-miR-4745-5p, hsa-miR-4787-5p, hsa-miR-484, hsa-miR-488-3p, hsa-miR-491-5p, hsa-miR-500b-3p, hsa-miR-504-3p, hsa-miR-5094, hsa-miR-513a-5p, hsa-miR-551b-5p, hsa-miR-5693,
hsa-miR-5698, hsa-miR-5787, hsa-miR-6077, hsa-miR-6127, hsa-miR-6129, hsa-miR-6130, hsa-miR-6133, hsa-miR-6499-3p, hsa-miR-650, hsa-miR-6511a-5p, hsa-miR-6514-3p, hsa-miR-6722-5p, hsa-miR-6733-5p, hsa-miR-6739-5p, hsa-miR-6747-3p, hsa-miR-6754-5p, hsa-miR-6765-5p, hsa-miR-6773-3p, hsa-miR-6780b-5p, hsa-miR-6785-5p, hsa-miR-6793-3p, hsa-miR-6811-3p, hsa-miR-6825-5p, hsa-miR-6842-3p, hsa-miR-6849-3p,
hsa-miR-6870-5p, hsa-miR-6873-5p, hsa-miR-6879-3p, hsa-miR-6883-5p, hsa-miR-7111-5p, hsa-miR-7114-5p, hsa-miR-7153-3p, hsa-miR-7974, hsa-miR-889-5p

microRNA set: endothelin maturation (GO:0034959)
